# gga-miR-6546-3p

Organism: Gallus gallus
Source: miRDB v6.0
Method: targets predicted by MirTarget, scored from 50 to 100; a score above 80 is most likely real

Predicted targets, score 80 to 90 (37):
- CXCRL (C-X-C motif chemokine receptor-like)
- PLA2G4B (phospholipase A2 group IVB)
- ARHGAP42 (Rho GTPase activating protein 42)
- ARID2 (AT-rich interaction domain 2)
- C7orf57 (C7orf57 homolog)
- WDR26 (WD repeat domain 26)
- NFIB (nuclear factor I B)
- HOXA9 (homeobox A9)
- JMY (junction mediating and regulatory protein, p53 cofactor)
- STK4 (serine/threonine kinase 4)
- MGAT4A (alpha-1,3-mannosyl-glycoprotein 4-beta-N-acetylglucosaminyltransferase A)
- MYPN (myopalladin)
- GALNT15 (polypeptide N-acetylgalactosaminyltransferase 15)
- ARGLU1 (arginine and glutamate rich 1)
- HSPA5 (heat shock 70kDa protein 5 (glucose-regulated protein, 78kDa))
- CPEB3 (cytoplasmic polyadenylation element binding protein 3)
- ESCO1 (establishment of sister chromatid cohesion N-acetyltransferase 1)
- RPAP3 (RNA polymerase II associated protein 3)
- HAPLN1 (hyaluronan and proteoglycan link protein 1)
- ACTR2 (ARP2 actin related protein 2)
- KLHL4 (kelch like family member 4)
- FOXO3 (forkhead box O3)
- C12orf75 (chromosome 12 open reading frame 75)
- BUD31 (BUD31 homolog)
- CALB1 (calbindin 1)
- PSD3 (pleckstrin and Sec7 domain containing 3)
- ERG (ETS transcription factor ERG)
- SARM1 (sterile alpha and TIR motif containing 1)
- SSBP2 (single stranded DNA binding protein 2)
- PI4K2B (phosphatidylinositol 4-kinase type 2 beta)
- TUBB2A (tubulin, beta 2A class IIa)
- PHPT1 (phosphohistidine phosphatase 1)
- RFESD (Rieske Fe-S domain containing)
- VPS26B (VPS26, retromer complex component B)
- CLDN8 (claudin 8)
- DYRK3 (dual specificity tyrosine phosphorylation regulated kinase 3)
- E2F4 (E2F transcription factor 4)

Predicted targets, score 90 to 100 (9):
- AP1S2 (adaptor related protein complex 1 sigma 2 subunit)
- CHST15 (carbohydrate sulfotransferase 15)
- DNM1L (dynamin 1 like)
- DR1 (down-regulator of transcription 1)
- DST (dystonin)
- GTPBP10 (GTP binding protein 10)
- SLC25A4 (solute carrier family 25 member 4)
- SV2C (synaptic vesicle glycoprotein 2C)
- TOX2 (TOX high mobility group box family member 2)

Transcript models since retired from RefSeq, score 80 or more (23):
XM_003642990 XM_004937339 XM_004942018 XM_015277715 XM_015280077 XM_015280079 XM_015280081 XM_015280082 XM_015281573 XM_015284534 XM_015284687 XM_015284688 XM_015284689 XM_015284690 XM_015287275 XM_015287276 XM_015287278 XM_015287280 XM_015287281 XM_015288839 XM_015296363 XM_015299060 XM_417506
